GLI-SUFU complex
Macaca mulatta, Gene Ontology annotations

A protein repressing GLI's transcription factor activity when SMO signaling is inactive. Upon ligand binding to the upstream receptor PTC (Patched) GLI dissociates from SUFU and activates transcription of hedgehog-target genes. In mammals it consists of SUFU and one of the GLI family proteins.

Identifier: GO:1990788
Parent terms: is a protein-containing complex; part of cytosol
Aspect: cellular component
Evidence codes: IEA electronic annotation

Genes annotated directly (3):
- GLI1 (GLI family zinc finger 1): part of, IEA
- GLI3 (GLI family zinc finger 3): part of, IEA
- SUFU (SUFU negative regulator of hedgehog signaling): part of, IEA
